microRNA set: Clara cell differentiation
Species: Homo sapiens
Database: miEAA, miRPathDB GO Biological process mature

microRNAs (2):
- hsa-miR-203a-3p
- hsa-miR-92a-3p
